# Highly expressed in Endothelial cell lymphatic

Organism: Mus musculus
Source: miEAA, Cellular miRNAome Highly expressed mature

microRNAs (12):
mmu-miR-22-3p mmu-miR-92a-3p mmu-miR-10b-5p mmu-miR-21a-5p mmu-miR-127-3p mmu-miR-10a-5p mmu-let-7c-5p mmu-miR-99b-5p mmu-miR-191-5p mmu-miR-100-5p mmu-miR-126a-5p mmu-miR-27a-3p
